Organism: Pseudomonas aeruginosa PAO1
Source: Gene Ontology annotations
Aspect: molecular function
Evidence codes: IEA electronic annotation

Genes annotated directly (1):
- PA1518: enables, IEA

GO term: hydroxyisourate hydrolase activity
Catalysis of the reaction: 5-hydroxyisourate + H2O = 5-hydroxy-2-oxo-4-ureido-2,5-dihydro-1H-imidazole-5-carboxylate + H+.
Identifier: GO:0033971
Parent terms: is a hydrolase activity, acting on carbon-nitrogen (but not peptide) bonds, in cyclic amides
